Organism: Homo sapiens
Source: Enrichr library ARCHS4 TFs Coexp
Set type: genes whose expression correlates most with the named gene across public RNA-seq samples
Resource: http://amp.pharm.mssm.edu/archs4

Genes (299):
ZC3H6, SPIRE2, TMEM266, RP11-44D5.1, NICOL1, INGX, PCDHB1, CMB9-22P13.1, RP11-617J18.1, TMEM105, AL049794.1, BTBD7P1, TMEM116, TNRC6C, LRTM1, RP11-570L14.1, TRIM73, RP11-624J6.2, ZNF26, ZC3H13, RP11-2I17.1, ZNF665, NIBAN3, AC136289.1, CA5A,
UQCRHL, FGF23, MAGIX, RP11-820K3.3, NTF3, ZNF396, TMEM78, AFDN, L3MBTL1, GLRA3, RPL21P2, YBX1P1, RP1-296G17.3, CASTOR3P, TCEANC2, TRGVB, HMGB1P29, AC156455.2, PCDHB16, RP11-83M16.1, COX18, CFAP97D1, ZNF212, TCEAL5, TMEM213,
NPFFR1, HERC2P5, HMGN1P8, STAG3L5P, SLC9A4, SH2D3A, KRTAP9-6, GAL3ST4, COX7B, PSMD10P2, RPL35P9, CA5B, IRX2, RP11-346I3.2, UAP1L1, AP006285.1, EXO5, CDH12P3, RPS27P14, IZUMO2, PRKN, RPS26P21, RP11-365F18.3, NUDT16L1, C1orf167,
P2RX5-TAX1BP3, SCNM1, TPTE2P2, C17orf75, RP11-15G8.1, POU2F2, KLHL2P1, GTF2IRD1, SLX9, YWHAQP5, SNRNP35, ZNF90P3, ZNF197, ZBTB8A, TMPRSS11BNL, KRT18P4, AL353898.1, ZNF969P, AMD1P4, USP42, SRPK3, NDUFB2, C9orf85, KCTD19, MORN3,
AL354828.2, CTD-2245F17.3, RMDN2, TCERG1, KCNC1, CH17-64J14.4, CARD14, UBE2L5, C9orf78, ZNF713, TSLIG1, RPS3AP53, U2AF1L4, NUGGC, AC005262.4, ANKS1B, UBE2E2, ZNF716, AC004938.5, DPH1, FAM74A4, MPHOSPH8, C12orf60, ELAVL3, EXOG,
CATSPER2, HNRNPA1P40, PTGES3L, WNK4, PRR19, SPRYD4, CELF4, MTCO2P2, NPIPA3, MYO15A, RP11-229P13.2, LRMDA, GPX6, ZNF48, ELOB, RP11-360D2.2, TRPV1, SEC62, SEC14L3, TXNRD2, IL12RB1, MPLKIP, CRYBB2P1, CDH12P1, MRPS33,
CIBAR1, KIR3DX1, RNPC3, VTI1BP1, HERC2P8, ZNF527, ANKRD20A9P, CTC-281F24.3, RP11-366M4.17, KCNH8, KB-1980E6.2, ZNF430, POU6F2, PCDHA9, TRABD2A, RP11-270M14.1, GADD45G, RASA4CP, TMSB10P2, STMND1, USHBP1, SLC25A45, CDH12P4, NDUFA3, DPY19L2P4,
ZNF99, RP11-251G23.2, ZNF674, PNPT1P1, MAGEB10, MYL6B, MDS2, CCNB3P1, CH17-12M21.1, COX7A2, C2orf92, ZNF19, CPLANE1, CNIH2, NOS2P3, ATP5MK, BCLAF3, AC073065.3, HOMEZ, RP11-111M22.2, RPL21P18, AC092933.4, TFAP2B, BNIP3P28, SDHAF4,
SBK1, MTND4P30, MSL2, AC111200.2, IHO1, C22orf42, AC110926.4, RPS6KL1, SENP7, PGM5P2, WHAMM, RBFOX3, RP11-402K9.1, SANBR, ZBTB8B, BP-21201H5.1, AP1S3, TOP3A, F2RL3, AP003068.18, SP140L, CFAP92, CTD-2521M24.4, LYPD5, CEP63,
RP11-77H9.1, RP11-307A17.2, MRPS10P1, OGFOD3, GSTT4, RP11-294O2.1, HMX3, RP11-567M21.3, HYPK, STRC, PPM1K, MRPS31, ZNF101, RPL21P11, BNIP3P37, ADAMTSL2, ZNF397, MEIS3, LPAL2, USE1, TLCD2, SRP14, HMGB1P5, RPL23AP44, RP11-563H6.1,
RP11-974F13, SLC35E2A, HMGN2P46, PRSS27, GS1-393G12.13, SLX9P1, AP4S1, EBF1, PNISR, LUC7L3, MRPS17P1, FAM161A, RPAIN, TMEM192, POLR2F, RP11-586D19.1, SUZ12P1, FAM161B, KCNG4, CICP27, RPL21P4, AC009961.2, RPL34P1, FAM221A, SERF1A,
AP006285.2, CTC-448F2.6, C19orf44, ANKRD36B, LPO, BCAS4, SCIMP, PDE11A, SOWAHC, CNR2, LINC00674, SPINK9, RP11-231P20.2, RP11-203F10.6, HCAR1, FLJ42102, ZFP14, C3orf18, ZNF70, BAHD1, ARMCX1, RP4-814D15.2, CHCHD1, PDCD7

Gene list: ZRSR2 human tf ARCHS4 coexpression
